Organism: Homo sapiens
Source: Harmonizome dataset GO Biological Process Annotations 2015
Set type: biological process

Genes (1):
TSHZ3

Gene set: ureter smooth muscle contraction
A process in which force is generated within smooth muscle tissue, resulting in a change in muscle geometry. This process occurs in the ureter. Force generation involves a chemo-mechanical energy conversion step that is carried out by the actin/myosin complex activity, which generates force through ATP hydrolysis. The ureter is one of a pair of thick-walled tubes that transports urine from the kidney pelvis to the urinary bladder. (Gene Ontology, GO_0014849)
Link: http://amigo.geneontology.org/amigo/term/GO:0014849
